# AZD5438

Organism: Homo sapiens
Source: DGIdb

Targets (21):
- CDK1 (cyclin dependent kinase 1): inhibitor; ChEMBL, GuideToPharmacology
- CDK10 (cyclin dependent kinase 10): inhibitor; ChEMBL
- CDK11B (cyclin dependent kinase 11B): inhibitor; ChEMBL
- CDK12 (cyclin dependent kinase 12): inhibitor; ChEMBL
- CDK13 (cyclin dependent kinase 13): inhibitor; ChEMBL
- CDK14 (cyclin dependent kinase 14): inhibitor; ChEMBL
- CDK15 (cyclin dependent kinase 15): inhibitor; ChEMBL
- CDK16 (cyclin dependent kinase 16): inhibitor; ChEMBL
- CDK17 (cyclin dependent kinase 17): inhibitor; ChEMBL
- CDK18 (cyclin dependent kinase 18): inhibitor; ChEMBL
- CDK19 (cyclin dependent kinase 19): inhibitor; ChEMBL
- CDK2 (cyclin dependent kinase 2): inhibitor; ChEMBL, GuideToPharmacology, TTD
- CDK20 (cyclin dependent kinase 20): inhibitor; ChEMBL
- CDK3 (cyclin dependent kinase 3): inhibitor; ChEMBL
- CDK4 (cyclin dependent kinase 4): inhibitor; ChEMBL
- CDK5 (cyclin dependent kinase 5): inhibitor; ChEMBL
- CDK6 (cyclin dependent kinase 6): inhibitor; ChEMBL
- CDK7 (cyclin dependent kinase 7): inhibitor; ChEMBL
- CDK8 (cyclin dependent kinase 8): inhibitor; ChEMBL
- CDK9 (cyclin dependent kinase 9): inhibitor; ChEMBL, GuideToPharmacology
- KRAS (KRas proto-oncogene, GTPase): CIViC
